Gene list: positive regulation of ERK1 and ERK2 cascade (GO:0070374)
Species: Danio rerio
Database: FishEnrichr library GO Biological Process 2018
Set type: genes annotated to a Gene Ontology biological process

Genes (51):
cds1, musk, adcyap1a, kitb, ccl38, igf1rb, fgfr2, kdrl, epha6, ccl19a, ccl39.6, kita, insra, kdr, epha3, ccl36, bmp5, fgfr4, mst1rb, fgfr3, ccl44, ccl19b, ccl35, cd44a, ek1,
igf1ra, epha7, epha4l, epha8, pdgfc, tek, ror2, ros1, epha4b, cds2, ccl34b, ntrk2a, ror1, pdgfd, ryk, ntrk3b, ntrk2b, adcyap1b, epha4a, LOC101884623, mertka, ntrk3a, insrb, ltk, garem1,
gpr183a
